Organism: Homo sapiens
Source: Harmonizome dataset DGIdb Drug Targets 2026
Set type: drug
Association: protein-drug associations by data aggregation and curation
Measurement: association by data aggregation

Genes (46):
- PRKG2 (protein kinase cGMP-dependent 2)
- TSSK1B (testis specific serine kinase 1B)
- RPS6KA5 (ribosomal protein S6 kinase A5)
- CDC42BPA (CDC42 binding protein kinase alpha)
- PRKCI (protein kinase C iota)
- PRKG1 (protein kinase cGMP-dependent 1)
- SRPK1 (SRSF protein kinase 1)
- PRKX (protein kinase cAMP-dependent X-linked catalytic subunit)
- HIPK4 (homeodomain interacting protein kinase 4)
- SGK2 (serum/glucocorticoid regulated kinase 2)
- PRKCZ (protein kinase C zeta)
- HIPK2 (homeodomain interacting protein kinase 2)
- MARK2 (microtubule affinity regulating kinase 2)
- DAPK3 (death associated protein kinase 3)
- CAMK2B (calcium/calmodulin dependent protein kinase II beta)
- STK17A (serine/threonine kinase 17a)
- MKNK2 (MAPK interacting serine/threonine kinase 2)
- CDC7 (cell division cycle 7)
- PRKACA (protein kinase cAMP-activated catalytic subunit alpha)
- PKN2 (protein kinase N2)
- ROCK1 (Rho associated coiled-coil containing protein kinase 1)
- MARK3 (microtubule affinity regulating kinase 3)
- PRKCG (protein kinase C gamma)
- ROCK2 (Rho associated coiled-coil containing protein kinase 2)
- PIM3 (Pim-3 proto-oncogene, serine/threonine kinase)
- SLK (STE20 like kinase)
- GSK3A (glycogen synthase kinase 3 alpha)
- PLK4 (polo like kinase 4)
- PRKD2 (protein kinase D2)
- MAP4K5 (mitogen-activated protein kinase kinase kinase kinase 5)
- RPS6KA3 (ribosomal protein S6 kinase A3)
- PRKD3 (protein kinase D3)
- PRKCD (protein kinase C delta)
- AKT2 (AKT serine/threonine kinase 2)
- AKT3 (AKT serine/threonine kinase 3)
- RPS6KB1 (ribosomal protein S6 kinase B1)
- PIM1 (Pim-1 proto-oncogene, serine/threonine kinase)
- CLK4 (CDC like kinase 4)
- GSK3B (glycogen synthase kinase 3 beta)
- LCK (LCK proto-oncogene, Src family tyrosine kinase)
- AKT1 (AKT serine/threonine kinase 1)
- AURKA (aurora kinase A)
- AURKB (aurora kinase B)
- FLT4 (fms related receptor tyrosine kinase 4)
- CDK2 (cyclin dependent kinase 2)
- FLT3 (fms related receptor tyrosine kinase 3)

Gene set: GSK269962A
Link: https://dgidb.org/results?searchType=drug&searchTerms=GSK269962A
